Organism: Homo sapiens
Source: DIANA-TarBase v9

Targets supported by HITS-CLIP (329):
ABCG2 ACO1 ACTR1A ADAM22 ADAM23 ADCY1 ADCY3 ADD3 ADGRB3 ADGRL2 ADGRL3 ADPRH ADSS2 AFTPH AKAP1 AKIRIN2 ALDH1L1 AMIGO2 ANKIB1 ANKRD27 ANKRD44 ARCN1 ARHGAP26 ARHGAP29 ARID4B
ARK2N ARNT2 ASAH1 ASB8 ASH1L ATP2A2 ATP2B1 ATRNL1 ATXN2 BIRC6 BLTP2 BMI1 BMS1 BTRC C3orf70 C8orf34 CADM2 CADM4 CALB2 CALU CCDC47 CCNT2 CD9 CDC42EP3 CDH10
CDH2 CDK12 CDKL3 CDV3 CHERP CNN3 CNTNAP5 COG3 COG7 COPG2 CPD CPLANE1 CPLX2 CREBRF CRKL CSMD3 CSNK2A1 CTNND2 CYB561D1 CYFIP1 DAAM1 DACH2 DAPK1 DAZAP2 DDX3Y
DECR1 DERA DHX40 DNAAF9 DNAH10 DOCK4 DTNA DZIP3 ECHS1 EFNB2 EIF1 EIF2A ELMOD1 EMD EML4 ENSG00000260170 ENSG00000283761 ENSG00000284946 ENSG00000284989 ENSG00000285238 ENSG00000286268 EPC2 ERCC4 ERO1B EXOC4
FAM199X FAR1 FAT1 FBXO11 FBXO33 FBXO38 FEM1C FERMT2 FGL2 FOSL2 FOXP2 FRY FSD1L FTSJ1 FYRD1 FZD10 FZD3 GALNT11 GDA GHITM GNAI3 GOLPH3 GPM6A GPR85 GPRIN3
GRM5 HCK HECTD1 HECTD2 HECW2 HERC4 HEXB HIF1A HIPK1 HNRNPR HSD17B8 IFT172 IK INPP4A IPO11 IRS1 IRS2 ITGA2 ITGA6 ITGB8 JAKMIP3 KBTBD2 KDM4A KIF3C KLHL13
KPNA3 LAMP2 LDB1 LEMD3 LMBR1L LOC128125822 LRFN5 LRP1B LRP2 LRP6 LRRC4 LTN1 MACF1 MAGED1 MAPK10 MARK1 ME2 MEF2A METAP2 MFF MFN2 MKRN2 MORC3 MPDZ MSMO1
MTOR NAA15 NADK2 NALCN NASP NBEA NCOA7 NEK6 NETO1 NFAT5 NIPBL NOP2 NPHP3 NPHP3-ACAD11 NRP1 NSD1 PABPC1 PARD3B PCBP2 PDCD4 PDCD6IP PDE4B PDIA3 PDPK1 PDS5B
PDZD2 PGAP1 PHLPP1 PI4KA PIAS1 PIK3R1 PKN2 PLCB4 POLR1A PPP1CC PPP6C PREX2 PRKDC PRUNE2 PSMA4 PSMD6 PTPN4 PTPRK PTPRZ1 PUM1 PURA PUS7L RAB23 RAB3GAP1 RAB4A
RANBP9 RASA1 RBM5 RC3H1 RETREG3 RGS14 RNF130 RNF213 RP2 RPF1 RSBN1L RUNX1T1 RYR2 SAP130 SAP18 SAR1A SATB1 SCCPDH SEC31A SESN3 SETD2 SF3B6 SFMBT2 SFT2D2 SIPA1L2
SKI SLAIN2 SLC12A4 SLC18B1 SLC25A16 SLC25A4 SLC25A5 SLC38A1 SLC5A3 SLC71A1 SLIT1 SMARCAD1 SMOC1 SNTB2 SNW1 SOCS5 SPATA2 SPTY2D1 SQOR SRSF11 ST18 STARD13 STRAP STXBP5L STYX
SYNE2 TAC1 TAOK3 TBCB TF TIAL1 TIMM17A TM7SF3 TM9SF2 TMED10 TNFRSF21 TNPO1 TOMM70 TP53BP1 TRAPPC11 TRIM2 TRIO TRMT112 TRPC1 TSGA13 TTC17 UBE3A UBQLN4 UBR5 UGCG
URB1 USP38 USP9X USP9Y VANGL2 VDAC1 VPS13C VPS13D VPS33B VPS8 WASHC4 WDFY3 WDR7 XPO7 XPR1 XYLT1 YPEL5 YY1 ZBED6 ZBTB4 ZC3H11A ZEB2 ZFHX3 ZFP36L2 ZIC5
ZMAT2 ZNF281 ZNF711 ZZEF1

microRNA: hsa-miR-487a-3p
